Organism: Homo sapiens
Source: Enrichr library Rummagene signatures
Set type: gene sets mined from supplementary tables of open-access papers
Resource: https://rummagene.com/

Labelled up (170):
ACOX2 ADCY7 ALOX15B AMT ANGPT2 AURKC AVP CABCOCO1 CADPS CATSPERT CBLN4 CCDC152 CCDC81 CD27 CDH8 CERS3 CFAP44 CLEC3B CMYA5 CNKSR1 CRHBP CRISP2 CXCL5 CXCL6 CYP26C1
DHX32 DLEU7 DNAH1 DPP6 DRD5 FANCD2OS FBXL7 FGF7 FGL1 FIGLA FIGN FOXD4 FOXD4L1 FOXD4L3 FOXD4L4 FOXD4L5 FOXD4L6 FOXG1 FOXR1 FRRS1L GALNT5 GASK1B GPR75 GRIK1 GRIK2
GYPA GYPB GYPE HORMAD2 HTRA4 ID4 IFI44L IHO1 ISL1 IZUMO1 KCNA4 KCNE4 KLHL31 KRTCAP3 L1TD1 LACTB LAD1 LEP LOXL1 LRATD1 LRRTM2 LUZP2 MARCHF11 MFSD6L MPL
MTMR7 MTNR1A MTNR1B MYCT1 NAT8 NAT8B NEFM NKAPL NKX2-6 NLRP2 NLRP7 NNAT NRIP2 NRK NUP210L OPRK1 OR1B1 OR4K1 OXT PATE2 PCDH17 PCDHA6 PCDHA8 PCDHAC1 PCDHGA4
PCDHGA5 PCDHGA6 PCDHGA8 PCDHGB4 PCDHGB5 PDZRN3 PHYHIPL PLCXD3 PRDM8 PRR23A PRR23B PRR23C PSMA8 PTPN20 RAD51AP2 RANBP3L REP15 RHCE RHD RIC3 RIN2 RSPH10B RSPH10B2 SCG5 SCGN
SH2D7 SIAH3 SLC25A2 SLC25A21 SLC38A4 SLC51A SNAP91 SOX11 SPACA1 STON2 TAGLN TDRD5 TEK TERT TFAP2E TMEM125 TMEM132C TMPRSS12 TSPYL5 TTR TVP23A UCN UGT3A1 UGT3A2 UGT8
UNC5D UPB1 UTS2 VSTM2A VWF ZFP2 ZFP42 ZIC1 ZNF107 ZNF208 ZNF454 ZNF486 ZNF506 ZNF679 ZNF722 ZNF729 ZNF735 ZNF880 ZNF91 ZNF99

Set: PMC5838208-12539 2018 285 MOESM2 ESM.xlsx-TSS regions-At Least Medium Up Methylated TSS Regions
Study: PMC5838208
